Organism: Homo sapiens
Source: Probes & Drugs

Targets (19):
- ACE2 (angiotensin converting enzyme 2): modulator; biochemical pActivity 6.14
- ADRA1D (adrenoceptor alpha 1D): cellular pActivity 5.48
- ADRA2A (adrenoceptor alpha 2A): biochemical pActivity 5.19
- ADRA2B (adrenoceptor alpha 2B): biochemical pActivity 4.14
- ADRA2C (adrenoceptor alpha 2C): biochemical pActivity 4.8
- CGAS (cyclic GMP-AMP synthase): cellular pActivity 4.64
- CHRM1 (cholinergic receptor muscarinic 1): biochemical pActivity 4.81
- CHRM2 (cholinergic receptor muscarinic 2): biochemical pActivity 5.29; cellular pActivity 5.76
- CHRM3 (cholinergic receptor muscarinic 3): biochemical pActivity 5.32
- CHRM4 (cholinergic receptor muscarinic 4): biochemical pActivity 5.26
- CHRM5 (cholinergic receptor muscarinic 5): biochemical pActivity 4.7
- KCNH2 (potassium voltage-gated channel subfamily H member 2): biochemical pActivity 5.13; cellular pActivity 5.6
- KRAS (KRas proto-oncogene, GTPase): biochemical pActivity 4.04
- LMNA (lamin A/C): biochemical pActivity 4.45
- REP: biochemical pActivity 5.1
- SIGMAR1 (sigma receptor chaperone 1): biochemical pActivity 6.9
- TLR7 (toll like receptor 7): antagonist; biochemical pActivity 5.56; cellular pActivity 5.58; drug target
- TLR9 (toll like receptor 9): antagonist; biochemical pActivity 7.1; cellular pActivity 6.96
- TMEM97 (transmembrane protein 97): biochemical pActivity 6.0

Compound: HYDROXYCHLOROQUINE
